HPO Gene-Disease Associations
Organism: Homo sapiens
Source: Harmonizome
Phenotype-causing gene mutations of human phenotypes from disease knowledgebases

## cloverleaf skull
Trilobar skull configuration when viewed from the front or behind. (Human Phenotype Ontology, HP_0002676)
Genes: FAM111A, FGFR1, FGFR2, FGFR3, POR

## clinodactyly of the 5th toe
Bending or curvature of a fifth toe in the tibial direction (i.e., towards the big toe). (Human Phenotype Ontology, HP_0001864)
Genes: ALG3, KCNJ2, SALL1

## pulp stones
Multiple punctate calcifications in the dental pulp. (Human Phenotype Ontology, HP_0003771)
Genes: DSPP, FGF23, GALNT3, KL

## episodic tachypnea
Episodes of very rapid breathing. (Human Phenotype Ontology, HP_0002876)
Genes: AHI1, CEP290, INPP5E, TMEM216

## slender ulna
Reduction in diameter of the ??ulna. (Human Phenotype Ontology, HP_0003992)
Genes: RAB3GAP2

## positive regitine blocking test
A positive response to the regitine blocking test consisting of a substantial reduction in blood pressure following administration of regitine, indicative of the presence of increased levels of epinephrine and norepinephrine in the circulation, which is seen in pheochromocytoma-associated hypertension. (Human Phenotype Ontology, HP_0003574)
Genes: KIF1B, RET, SDHB, SDHD, VHL

## postural hypotension with compensatory tachycardia
Genes: NTRK1

## phalangeal dislocation
Genes: CANT1

## subcutaneous nodule
Slightly elevated lesions on or in the skin with a diameter of over 5 mm. (Human Phenotype Ontology, HP_0001482)
Genes: ANTXR2, ASAH1, MMP2, OCRL, TSC1, TSC2

## cystocele
When the tough fibrous wall between a woman's bladder and her vagina (the pubocervical fascia) is torn, allowing the bladder to herniate into the vagina. (Human Phenotype Ontology, HP_0100645)
Genes: COL3A1, TNXB

## postnatal macrocephaly
The postnatal development of an abnormally large skull (macrocephaly). (Human Phenotype Ontology, HP_0005490)
Genes: MED12, PTEN

## elevated urinary norepinephrine
An increased concentration of noradrenaline in the urine. (Human Phenotype Ontology, HP_0003345)
Genes: KIF1B, RET, SDHB, SDHD, VHL

## abnormality of the globus pallidus
An abnormality of the globus pallidus. (Human Phenotype Ontology, HP_0002453)
Genes: MMUT, PANK2

## compensated hypothyroidism
Genes: NKX2-1, SLC26A4, TG

## albuminuria
The presence of albumin in the urine, an indicator of KIDNEY DISEASES. (Experimental Factor Ontology, EFO_0004285)
Genes: PEX1

## 3-methylglutaric aciduria
Genes: DNAJC19, HMGCL

## abnormality of neutrophil morphology
An abnormal form or size of neutrophils. (Human Phenotype Ontology, HP_0011992)
Genes: CEBPE, FTCD, MYH9

## calcaneonavicular fusion
Synostosis of the calcaneus with the navicular bone. (Human Phenotype Ontology, HP_0008122)
Genes: FGFR1, FGFR2

## alternating esotropia
Genes: COG8, SLC38A8

## conspicuously happy disposition
An unusually happy aspect over time which can also may be observed during inappropriate situations that should be causing for example distress, fear or anger. (Human Phenotype Ontology, HP_0100024)
Genes: KANSL1

## orthostatic tachycardia
An increase in heart rate with standing of 30 beats per minute or more. (Human Phenotype Ontology, HP_0012173)
Genes: SLC6A2

## narrow pelvis
Reduced side to side width of the pelvis. (Human Phenotype Ontology, HP_0003275)
Genes: BMPER, FGFR2, PCNT

## ventilator dependence with inability to wean
Genes: IGHMBP2

## microtia, second degree
Median longitudinal length of the ear more than two standard deviations below the mean in the presence of some, but not all, parts of the normal ear. (Human Phenotype Ontology, HP_0008569)
Genes: B3GLCT

## nodular goiter
Genes: ALMS1, RET

## proximal symphalangism
An autosomal dominant disease that is characterized by ankylosis of the proximal interphalangeal joints, carpal and tarsal bone fusion, and conductive deafness. (Human Disease Ontology, DOID_0050788)
Genes: NOG, PTDSS1

## valgus foot deformity
Genes: GDF5

## gustatory lacrimation
Gustatory lacrimation results from an aberrant innervation of fibres from the seventh cranial nerve to the pterygopalatine ganglion which are destined originally for the submandibular ganglion. This aberrant innervation leads to uncontrollable tearing while eating or in anticipation of a meal. (Human Phenotype Ontology, HP_0100274)
Genes: EYA1

## prominent scrotal raphe
Increased size of the ridge of tissue that extends along the midline of the scrotum. (Human Phenotype Ontology, HP_0003246)
Genes: FGFR2

## lack of peer relationships
Genes: NLGN4X

